# thoracic neuroblast

Organism: Drosophila melanogaster
Source: Alliance of Genome Resources curated wild-type expression

Any neuroblast (FBbt:00005146) that is part of some thoracic segment (FBbt:00000016).

Genes expressed here (7):
- ball (ballchen): (late third instar larval stage, immunohistochemistry) PMID:25190057
- Dgkepsilon (Diacyl glycerol kinase epsilon): (third instar larval stage, RNA in situ) PMID:11336805
- grh (grainy head): (second instar larval stage, in situ reporter) PMID:21183078; (first instar larval stage, in situ reporter) PMID:21183078; 1 more
- ham (hamlet): (embryonic stage 16, in situ reporter) PMID:27740908
- insc (inscuteable): (embryonic stage 9, RNA in situ) PMID:11285234; (embryonic stage 14, RNA in situ) PMID:11285234; 19 more
- SoxN (SoxNeuro): (third instar larval stage, immunohistochemistry) PMID:11731252
- Ube3a (Ubiquitin protein ligase E3A): (third instar larval stage, in situ reporter) PMID:18701717

Further genes annotated to more specific terms (12):
Antp cas dpn exd hb hth klu kn Kr lbe nub svp

Identifier: FBbt:00003561
Parent terms: is a neuroblast of ventral nervous system; part of thoracic segment
Child terms with annotated genes: thoracic neuroblast NB5-6 (13); thoracic neuroblast NB3-5 (1)
